Set: brm
Species: Homo sapiens
Database: Harmonizome dataset GeneRIF Biological Term Annotations
Set type: biological term
Association: gene-biological term associations from literature-supported statements describing functions of genes
Measurement: association by literature curation

Genes (14):
- CEBPB (CCAAT enhancer binding protein beta)
- EGR1 (early growth response 1)
- EPAS1 (endothelial PAS domain protein 1)
- HIF1A (hypoxia inducible factor 1 subunit alpha)
- ITGA5 (integrin subunit alpha 5)
- MIR199A1 (microRNA 199a-1)
- MITF (melanocyte inducing transcription factor)
- NONO (non-POU domain containing octamer binding)
- NR3C1 (nuclear receptor subfamily 3 group C member 1)
- SMARCA2 (SWI/SNF related BAF chromatin remodeling complex subunit ATPase 2)
- SMARCA4 (SWI/SNF related BAF chromatin remodeling complex subunit ATPase 4)
- TERT (telomerase reverse transcriptase)
- TP53 (tumor protein p53)
- VILL (villin like)
